Organism: Mus musculus
Source: Mouse Genome Informatics, Mammalian Phenotype annotations of single-gene genotypes

Genes whose perturbation gives this phenotype (32):
- Aqp2 (aquaporin 2): Aqp2<cph>/Aqp2<cph> PMID:16641094
- m10Anu: m10Anu/m10Anu PMID:23469164
- us (urogenital syndrome): us/us PMID:7906966
- b2b2696.2Clo: b2b2696.2Clo/b2b2696.2Clo
- Foxd2 (forkhead box D2): Foxd2<tm1Blh>/Foxd2<tm1Blh> PMID:10648626
- b2b1511.1Clo: b2b1511.1Clo/b2b1511.1Clo
- Cntrl (centriolin): Cntrl<b2b1468.1Clo>/Cntrl<b2b1468.1Clo>; b2b1468Clo/b2b1468Clo
- b2b1511Clo: b2b1511Clo/b2b1511Clo
- Spry1 (sprouty RTK signaling antagonist 1): Spry1<tm1.1Jdli>/Spry1<tm1.1Jdli> PMID:15691764
- b2b1298Clo: b2b1298Clo/b2b1298Clo
- Dh (dominant hemimelia): Dh/Dh PMID:14444358; Dh/Dh<+> PMID:14444358
- m3Anu: m3Anu/m3Anu PMID:23469164
- Xpl (X-linked polydactyly): Xpl/Y PMID:7391545
- Tshz3 (teashirt zinc finger family member 3): Tshz3<tm1Lafa>/Tshz3<tm1Lafa> PMID:18776146; Tshz3<tm1Lafa>/Tshz3<+> PMID:18776146
- Bmp7 (bone morphogenetic protein 7): Bmp7<tm1Rob>/Bmp7<tm1Rob> PMID:7590254; Bmp7<tm1Kry>/Bmp7<tm1Kry> PMID:7590255; Bmp7<tm2Rob>/Bmp7<tm2Rob> PMID:16154126
- m2Anu: m2Anu/m2Anu PMID:23469164
- Agtr2 (angiotensin II receptor, type 2): Agtr2<tm1Tin>/Y PMID:10024874; Agtr2<tm1Tin>/Agtr2<tm1Tin> PMID:10024874
- Pax2 (paired box 2): Pax2<M1Bpb>/Pax2<+> PMID:20221250; Pax2<1Neu>/Pax2<+> PMID:17881463
- Anp32b (acidic nuclear phosphoprotein 32 family member B): Anp32b<tm1Mak>/Anp32b<tm1Mak> PMID:21636789
- Dis3l2 (DIS3 like 3'-5' exoribonuclease 2): Dis3l2<em1Jtm>/Dis3l2<em1Jtm> PMID:29950491; Dis3l2<em3Jtm>/Dis3l2<em3Jtm> PMID:29950491
- Foxc1 (forkhead box C1): Foxc1<ch>/Foxc1<ch> PMID:10704385; Foxc1<ch>/Foxc1<ch> PMID:5500588; Foxc1<ch>/Foxc1<+> PMID:5500588
- Bmp5 (bone morphogenetic protein 5): Bmp5<se>/Bmp5<se> PMID:5692092; Bmp5<se-Ca>/Bmp5<se-Ca> PMID:5692092
- Lifr (LIF receptor alpha): Lifr<tm1Imx>/Lifr<tm1Imx> PMID:28334964; Lifr<tm1Imx>/Lifr<+> PMID:28334964
- Robo1 (roundabout guidance receptor 1): Robo1<b2b872Clo>/Robo1<b2b872Clo>
- Bmp4 (bone morphogenetic protein 4): Bmp4<tm2Blh>/Bmp4<+> PMID:10749566
- Vamp5 (vesicle-associated membrane protein 5): Vamp5<tm1(KOMP)Vlcg>/Vamp5<tm1(KOMP)Vlcg> PMID:29330887
- Zng1 (Zn regulated GTPase metalloprotein activator 1): Zng1<em1Skan>/Zng1<em1Skan> PMID:31862704; Zng1<em2Skan>/Zng1<em2Skan> PMID:31862704
- Slit2 (slit guidance ligand 2): Slit2<tm1Matl>/Slit2<tm1Matl> PMID:15130495
- Lx (luxate): Lx/Lx PMID:24539709
- Lzts2 (leucine zipper, putative tumor suppressor 2): Lzts2<tm1.1Zsu>/Lzts2<tm1.1Zsu> PMID:21949185
- Dlg1 (discs large MAGUK scaffold protein 1): Dlg1<tm1Jhm>/Dlg1<tm1Jhm> PMID:17172448
- Fstl1 (follistatin-like 1): Fstl1<tm1.1Ning>/Fstl1<tm1.1Ning> PMID:21482757; Fstl1<tm1.1Nju>/Fstl1<tm1.1Nju> PMID:22485132

Phenotype: hydroureter
distention of the ureter with urine, due to blockage from any cause
Identifier: MP:0000536
Parent terms: is a abnormal ureter morphology
